Organism: Mus musculus
Source: Mouse Genome Informatics, Mammalian Phenotype annotations of single-gene genotypes

Genes whose perturbation gives this phenotype (2):
- Lmna (lamin A): Lmna<Dhe>/Lmna<+> PMID:20376364
- Fgfr2 (fibroblast growth factor receptor 2): Fgfr2<tm2.3Dsn>/Fgfr2<+> PMID:11274405; Fgfr2<m1Sgg>/Fgfr2<m1Sgg> PMID:20503384

Phenotype: shallow orbits
decrease in the depth of the orbit
Identifier: MP:0006213
Parent terms: is a abnormal orbit size
